Organism: Arabidopsis thaliana
Source: Gene Ontology annotations
Aspect: biological process
Evidence codes: IBA biological aspect of ancestor; IMP mutant phenotype

Genes annotated directly (3):
- AT5G65000 (Nucleotide-sugar transporter family protein): acts upstream of or within, IMP PMID:25535363
- UBP6 (ubiquitin-specific protease 6): involved in, IBA
- UBP7 (ubiquitin carboxyl-terminal hydrolase): involved in, IBA

GO term: negative regulation of ERAD pathway
Any process that stops, prevents or reduces the frequency, rate or extent of ERAD pathway.
Identifier: GO:1904293
Synonyms: down regulation of endoplasmic reticulum-associated degradation; down regulation of ERAD pathway; down-regulation of endoplasmic reticulum-associated degradation; down-regulation of ERAD pathway; downregulation of endoplasmic reticulum-associated degradation; downregulation of ERAD pathway
Parent terms: is a negative regulation of proteasomal protein catabolic process; is a negative regulation of response to endoplasmic reticulum stress; is a regulation of ERAD pathway
Regulates: negatively regulates ERAD pathway
